Organism: Homo sapiens
Source: DisGeNET, all sources
Class: Sign or Symptom

Score 0.3 or more (5):
GCG, OPRM1, POMC, PON1, GPBAR1

Score below 0.1, mostly text-mined (1):
FAAH

Disease: Colonic Inertia
UMLS: C1257861
